Organism: Gallus gallus
Source: Gene Ontology annotations
Aspect: molecular function
Evidence codes: IEA electronic annotation

Genes annotated directly (1):
- CTSH (cathepsin H): enables, IEA

GO term: HLA-A specific activating MHC class I receptor activity
Combining with a MHC class I molecule of the HLA-A subclass to mediate signaling that activates a lymphocyte.
Identifier: GO:0030108
Parent terms: is a activating MHC class I receptor activity
